# Degeneration Of The Striatum

Organism: Homo sapiens
Source: Harmonizome dataset DisGeNET Gene-Disease Associations
Set type: disease
Association: gene-disease associations curated from genetic association studies
Measurement: genetic association by data aggregation from genome-wide association and other genetic association studies

Genes (9):
- ADAR (adenosine deaminase RNA specific)
- ATXN3 (ataxin 3)
- IFIH1 (interferon induced with helicase C domain 1)
- PDE8B (phosphodiesterase 8B)
- RNASEH2A (ribonuclease H2 subunit A)
- RNASEH2B (ribonuclease H2 subunit B)
- RNASEH2C (ribonuclease H2 subunit C)
- SAMHD1 (SAM and HD domain containing deoxynucleoside triphosphate triphosphohydrolase 1)
- TREX1 (three prime repair exonuclease 1)

Link: https://www.disgenet.org/browser/0/1/0/C4022417
